rRNA 3'-end processing (GO:0031125)
Caenorhabditis elegans, WormEnrichr library Coexpression Predicted GO Biological Process 2018

Set type: genes predicted for the term from their co-expression with genes already linked to it

Genes (66):
agt-1, wbp-11, syx-4, mxl-1, lsm-4, tdpt-1, spr-2, idi-1, rnf-113, dscc-1, lsm-6, apc-10, snr-5, com-1, nxt-1, lmtr-2, prp-18, mdt-20, let-49, ari-1.4, zhit-1, lsm-1, R02D3.8, tipn-1, Y49F6B.9,
vps-2, B0336.13, pmlr-1, psf-1, metl-1, rde-4, swah-1, taf-6.1, dxbp-1, H35B03.2, blos-4, taf-13, mrpl-20, F53E10.6, ccnk-1, bud-31, gfl-1, cyn-9, fem-3, sut-6, exo-3, cyn-10, tbcc-1, ssup-72, prel-1,
lgg-3, mxl-2, cup-2, tbp-1, psf-2, taf-11.3, csn-5, F35H10.5, lin-52, rsp-5, popl-4, mals-1, JC8.4, lsm-5, inx-22, F29A7.6
